Organism: Mus musculus
Source: ChIP-Atlas target genes
Method: ChIP-seq peaks within 1 kb of the transcription start site, averaged over public experiments; at most 1,000 genes are listed

Genes ranked by mean peak score (1000):
Asmt, H3c15, H3c14, H2ac19, H2ac18, H3c6, Oasl1, H2bc6, H1f4, H1f3, Kmt5b, Polg2, H4f16, H1f2, Dapk3, H3c7, H2bc24, H2bc23, H2ac24, H2ac23, H2bc18, H4c17, H2bc21, H2ac21, H2ac20,
H3c2, H3c13, Cltc, H4c11, H2ac4, H4c3, H4c14, Nat10, H2bc4, H2ac6, H3c3, Lmln, H4c18, H3c10, Npm3, H3c11, H4c9, H2bc8, H2ac8, H2bc11, H2ac11, Vmn2r4, Epn1, Dynlt2a2, Dynlt2a3,
Fam53c, Tcte3, Ermardl1, H2bc13, H2ac13, Zc3h10, Gnb2, Secisbp2, H4c4, H2bc15, H2ac15, H1f5, Ermardl2, Rpl41, H2bc12, H2ac12, Kmt2a, Eef1a1, Egr1, Ccn1, Scrib, Matr3, H2bc22, H2ac22, H4c8,
S100a11, Vim, H4c6, Hnrnpf, Isy1, Sumf2, Lgals3, Nras, Kmt2e, Zbtb11, BC029722, H2bc9, Poldip3, Gramd2a, S100a10, Ppp1r10, H4c1, H3c1, Tedc2, Dnajb14, H3c8, Osmr, Kmt2d, Taf1d, Bkgd,
B3galt4, Myadm, Ogt, H2bc3, Ahnak, Spag9, Pygo2, Ifrd1, Rpl3, Gtf3c6, Tmem230, Eci1, Kctd5, Ier3, Pip5k1c, Tusc2, Cox18, Pgk1, Scamp3, Tuba1c, Gtf2a2, Mrps18b, Eif4a1, Mnt, Paip2,
Atf4, Selenos, Klf7, Fbxw9, Ier2, Psen1, Ppia, Impdh2, Flot1, Klf10, Fyco1, Thoc6, Hcfc1r1, Snx14, Faap100, Chmp2a, Snapc5, Lrpprc, Rhob, Gcn1, Rabgap1, BC031181, Ubc, Nfe2l2, Srsf7,
Gpx1, Cbx5, Rbm39, Rps15a, Eps8, Erdr1x, Scfd1, Scly, Ddx5, Cep95, Tspan4, Mtfr2, Ccdc97, F2rl1, Ndrg1, H3f3b, Rpsa, Myl12b, Cd44, Arf4, Amdhd2, Tmf1, Hnrnpa2b1, Hnrnpa1, Rpl10a,
Grcc10, Ndst2, Rpl12, Lrsam1, Ccdc138, Eif1, Zfp143, Ppm1a, Slc5a5, Rps23, Npm1, Gprc5a, Ppm1l, Cbx3, Mat2a, Azin1, Fosl1, Yipf2, Timm29, Setd5, Cnbp, Actg1, Phip, Atg10, Ccn2,
Anxa2, Jpt2, Cct2, Itfg2, Amn1, Cmc2, Cenpn, Emp1, Zbtb37, Tagln2, Ankfy1, Capn15, Spmap1, Rpl8, Phtf1, Tst, Mpst, Prdm15, Hmga2, Oga, Drc8, Rps19, Klf6, Hnrnpa3, Hsp90ab1,
S100a3, Exosc6, H4c2, H2bc7, H2ac7, Zfp513, Nanos1, Nucleolin, Eif4b, Trip12, Fbxo36, Znfx1, Bclaf1, Flcn, Srsf5, Hnrnpk, Maml1, Nmral1, Pla2g6, Hdac2, C87436, Psip1, Kdm3a, Ints12, Gstcd,
Galnt10, Spred1, Abhd10, Ccl2, Chuk, Nup153, Sspn, Nop2, Septin11, Nt5c2, Tns3, Psmg1, H4c12, Rwdd2a, Pgm3, Fam177a2, Fam177a, Mrpl53, Gm4861, H2ac25, Fos, Ndufb1, Cpsf2, Gabarap, Lmna,
Rad23a, Trib1, Hmga1, H2ax, Rplp0, Atp5f1e, Pex39, Ldha, Hax1, Ap5z1, Gipc1, H2bc14, Uchl3, Rpl9, Rpl36, Lias, Ankrd13a, Bbs10, Sco2, Ufsp1, H2ac10, Nadk, Fem1a, Tiparp, Actb,
Sirt7, Slc39a10, 1810009A15Rik, Rpl34-ps1, Rpl34, Wdr27, Krt80, 1600012H06Rik, Immt, Cdk12, Hnrnph1, Chek1, Nfyc, Smarcd2, Slc72a1, Dnajc19, Ube2g2, Usp48, Tra2b, Slc3a2, Rmi1, Mrpl12, Tnfrsf12a, Mapk8ip3, Csrnp1,
Man2c1, 9430015G10Rik, Rnf225, Prdx1, S100a6, H3c4, Frat2, Usp5, Cdca3, Wasf1, Iqcn, Cdc40, Omd, H2bc1, H2ac1, Hmga1b, Rbm4b, Rpl23, Rpl22l1, Pold1, Ssbp2, Pofut4, Ephb2, BC005537, Atg101,
Lbh, Snrpe, Rpf2, Rita1, Ddx54, Ropn1l, Txn1, Trmo, Tmsb10, Kansl2, Tuba1b, Eef2, Wdr5b, Usp36, Txnrd1, Zfp869, Hsd17b8, Msh4, Hspa4, Nfkb2, Fbxo22, Eif3a, Mia2, Dph7, Trmt10a,
Mttp, Tle6, Tcim, Cdh24, Nek9, Stag1, Rbm22, Pkia, Anxa1, Fus, Fosb, Vps28, Gtf2i, Tigd5, Kat6a, Eef1d, Nfat5, Mcl1, Mtf2, Hspa9, Noct, Ccdc62, Smim10l1, Nucks1, Rbks,
Babam2, Rpl6, Coq3, Tlcd1, Ipo7, Ermard, Bud13, Stat3, Nabp1, Rpl5, Nr4a2, Prkci, Amotl2, Tas2r134, Gabpb2, Ncam1, Dars1, Stmp1, Zfp622, Sltm, Krtap1-5, Junb, Epha2, Sash1, Wbp11,
Ss18, Pcbp1, Rgl2, Pomt1, Ezr, Atrnl1, Tes, Foxred2, Zfp697, Rrp36, Nab2, Eif6, Bltp3a, Lin7b, Pik3r3, Pafah2, Zfat, Rps27a, Clhc1, Slc7a1, Rpp38, Zfp219, Sft2d3, Rogdi, Morf4l1,
Abcf3, Angpt1, Tlcd2, Tcp1, Rps6, Phf21a, Mrpl18, Lrp6, Esd, Nol7, Ddhd2, Arhgap35, Stx5a, Tex54, Nop58, Id1, Ddx3x, Sgms2, Clcn3, Sp3, Mfap2, Cfl1, Zc3h6, Sp1, Nudt13,
Nolc1, Diaph1, Bhlhe40, Pabir1, Mapk6, Jun, Hspa5, Adgrl1, Rps12, Farp2, Cyrib, C030006K11Rik, Tpt1, Hmces, Styx, Prkcg, Klhl24, Fbxl14, Bcl6, Ttll7, Cirbp, BC049715, Smc3, Ptp4a1, Odc1,
Dux, Coa3, Prkag1, Oard1, Nfya, Qtrt1, Krt8, AW549877, Kti12, Letm2, Rpl13, Sertad2, Slc38a2, Ociad1, Cog3, Plscr1, Tspan31, Oxr1, Timmdc1, Eapp, Sf3a3, Rc3h2, Eno1, Mlst8, AI413582,
Uqcrh, Lrrc41, Hdlbp, Fam161a, Ccni, 2010109A12Rik, Tpd52l2, Rps2, Rdh14, Dhx9, Polr2a, Rnf4, Hexim2, Zfp706, Tob2, Psmd11, Paxip1, Calm2, Sqstm1, Rtn4, Rpl36a, Rex1bd, Rbm15b, Lrif1, Tnpo2,
Tmed10, 2310033P09Rik, Puf60, AW209491, Calm1, Rpl10, Lactb2, Zfp655, Eed, Cpt1c, Hyal2, Ddx41, Ube2g1, Klf2, Prl2c2, Cct4, Usp19, Traf7, H1f0, Son, Sod2, Inpp5k, Gart, Zbtb47, Tomm70a,
Sfi1, Ftl1, Tmem260, Tsc22d1, Rad18, 1110002E22Rik, Ccng1, Magohb, Ccdc85b, Drg1, Akap8, Fam227b, Dtwd1, Slbp, D8Ertd738e, Hes1, Ccdc80, Setd6, Hsp90aa1, Cpsf1, Uspl1, Kdm4b, Hyls1, Srsf3, Gadd45g,
Ppp2r3d, Frat1, Tmem209, Ssmem1, Kpnb1, Tax1bp1, Srsf11, Dedd2, Myof, Eif4e, Chmp3, Zfp367, Tmem179b, Tnfaip3, Csde1, Fubp1, Dnajb4, Vcp, Mrm1, Rpl27a, Nek6, Rps3a1, Fam219b, Camk2d, Calm3,
Rlim, Pfdn4, Hspe1, Hspd1, Dock9, Mtln, Zwilch, Rpl4, Prcc, Fgf18, Atat1, Tex14, Nipal1, Ppp2ca, Napepld, Hspa8, Uqcrq, Ndst1, Cntd1, Zfp236, Vars2, Thumpd3, Rpl15, Nkiras1, Inpp5e,
Mea1, Klhdc3, Cdca7l, Rpl32, Pigw, Myo19, Ddx42, Ccdc47, Psat1, Cacul1, Sgms1, Arl6ip1, Rfesd, Zranb2, Septin7, Rin1, Per2, Anln, Matcap2, Slc16a1, Slc25a10, Nxf1, Thsd7a, Ankrd1, Ist1,
Ctps1, Rpn2, Mroh8, Hspa4l, Ablim1, Sdc4, Sarnp, Ormdl2, Nup107, Cast, Rpl21, Pmepa1, Ldlr, Iqch, Agbl5, Aagab, Tatdn2, Nr1d2, Fth1, Zbtb21, Pten, Fam227a, Cby1, Atxn7l2, Tdrd3,
Srsf1, Hbegf, Crem, Sik1, Gsto2, Dhps, Pcbp2, Topors, Srek1ip1, Tzmp1, Cwc27, Anapc10, Abhd16a, Abce1, Qng1, Fbxo33, Banp, Rrm2b, Dut, Polr3e, Phf1, Coro2a, Aig1, Maff, Iqgap1,
Canx, Btg2, Tgfbr2, Scai, Adnp, Pip4k2b, Isg20, Naprt, Tmed5, Synrg, Phf10, Ccdc18, Rpl22, Rchy1, Polr3h, Cplane1, Anp32b, Scand1, Ctnnal1, Cnbd2, Urgcp, Rpl24, Kifbp, Atf7, Plaur,
Mmachc, Dusp18, Dpp9, Ccdc163, 4921536K21Rik, Tmpo, Rack1, Ptcd2, Mrps27, Cited2, Trip4, Taf10, Runx2, Ppp1r15a, Plekha4, Dph6, Csnk1g1, Mier1, Jmjd1c, Hmgb1, Antxr2, Stk17b, Mtg1, Gm14137, Gm12500,
Ampd2, Acta2, Trap1, Naxe, 3110040N11Rik, Zfp91, Stard13, Rpl30, Lpxn, Bola1, Gtpbp4, Maco1, Calcoco1, Fkbp2, S100a4, Rbm14, Mta2, Gm21992, Cavin2, Septin2, Pdcd6, Impact, Cdc42ep4, Ccnl1, Stambpl1,
Sdf4, B3galt6, Atad1, Gmcl1, Btg1, Vcpkmt, Rars1, Diablo, Sugct, Mplkip, Cenpu, Tnip3, Slc25a3, Pcmt1, Basp1, Atg12, Ap3s1, Ppp1r12b, Krt19, Comtd1, Cd2ap, A430057M04Rik, Mien1, Hipk3, Fam193a,
Tsc1, Rbm4, Prlh, Kat7, Slc19a1, Notch2, Gatd3a, Rnd3, Dck, Unkl, Ttc7, Slc26a2, Gapdh, Faf2, Ddx39b, Bdnf, Inava, Acot7, Rhobtb3, Tbk1, Rps27l, Ptma, H1f1, Gatb, Tmem126a,
Styxl1, Mdh2, Mak16, Eif5a, Tfrc, Srsf2, Mfsd11, Nek1, Fank1, Dhx32, 2410002F23Rik, Smg5, Ubap2l, Rfc4, Fam162a, Mix23, Ltap1, Zfp62, Slc6a6, Sfxn3, Sfr1, Ehd4, Pcna, Ndufb10, Tmem39b,
Pradc1, Pdlim5, Gtf2ird2, Cct7, Pole4, Vps52, Rps18, Il6ra, Gzmm, Avl9, Aff1, Zcchc7, Hapstr1, Zfp207, Leng8, Dhrs11, Srsf10, Slc35e4, Rps20, Nuak1, Mre11a, Mief1, Eif3b, Clcn4, Ankrd49,
Anapc5, Ube2d3, Hivep2, Eprs1, Cln8, Smndc1, Pin1, Med21, Adat1, Serbp1, Hnrnpr, Rdm1, Rab33b, Hnrnpm, Dffb, Ddx21, Cep104, Atp5mc2, Chrac1, Xpnpep3, Tsku, Tcp11l2, St13, Pals2, Cxcl1,
Cfap69, Gm5165, Dnaja1, Supt16, Ptges3, Atf3, Isca1, Hnrnpa0, Six5, Cdkn1a, Akirin2, Spink13, Etfbkmt, Cul2, Tom1l2, Glipr1, Drc3, Pcf11, Ube2b, Slc35e2, Rps26, Nme2, Mdm2, Dusp1, Uri1,
Rpl19, Mtif2, Bltp3b, C1qbp, Tpm1, Rps9, Ect2, Vwa7, Ttyh2, Prl2c4, Prl2c3, Vdac1, Tarbp2, Ulk3, Tuft1, Poglut2, Kansl1, Bivm, Skil, Rps14, Rcc1, Luc7l2, Ccdc88a, Selenow, Micall1,
Fasn, E4f1, Cox7a1, Tfip11, Ybx3, Prrt2, Nsfl1c, Myg1, Pprc1, Pex11b, Gps2, Utp4, Txndc11, Mcm6, Ercc6l2, Derpc, Chtf8, Sacm1l, Sestd1, Tyw1, Sra1, Sbds, Rnps1, Rilp, Plk2

Factor: Paf1 (Paf1, RNA polymerase II complex component)
